GO term: glutathione binding
Species: Canis lupus familiaris
Database: Gene Ontology annotations
Description: Binding to glutathione; a tripeptide composed of the three amino acids cysteine, glutamic acid and glycine.
Identifier: GO:0043295
Parent terms: is a anion binding; is a modified amino acid binding; is a oligopeptide binding; is a sulfur compound binding
Aspect: molecular function
Evidence codes: IEA electronic annotation; ISS sequence or structural similarity

Genes annotated directly (4):
- PTGES (prostaglandin E synthase): enables, ISS; IEA
- MGST2 (microsomal glutathione S-transferase 2): enables, IEA
- LANCL1 (LanC like glutathione S-transferase 1): enables, IEA
- GSS (glutathione synthetase): enables, IEA
